SUZ12 (SUZ12 polycomb repressive complex 2 subunit)
Homo sapiens, TransmiR v3, ChIP-seq

Level 1: binding at a predicted promoter (306):
hsa-mir-3921 hsa-mir-4706 hsa-mir-4802 hsa-mir-6511a-2 hsa-mir-1908 hsa-mir-3661 hsa-mir-12130 hsa-mir-4325 hsa-mir-3182 hsa-mir-3065 hsa-mir-376c hsa-mir-7976 hsa-mir-548f-3 hsa-mir-1302-3 hsa-mir-5693 hsa-mir-342 hsa-mir-1271 hsa-mir-4540 hsa-mir-4277 hsa-mir-9903 hsa-mir-219a-1 hsa-mir-6083 hsa-mir-1243 hsa-mir-4444-1 hsa-mir-339
hsa-mir-6720 hsa-mir-6825 hsa-mir-4522 hsa-mir-26a-1 hsa-mir-548u hsa-mir-7978 hsa-mir-563 hsa-mir-16-2 hsa-let-7a-3 hsa-mir-34a hsa-mir-4767 hsa-mir-455 hsa-mir-11181 hsa-mir-4669 hsa-mir-490 hsa-mir-376a-2 hsa-mir-6756 hsa-mir-3134 hsa-mir-629 hsa-mir-376b hsa-mir-4453 hsa-mir-596 hsa-mir-4519 hsa-mir-8058 hsa-mir-4660
hsa-mir-4521 hsa-mir-4737 hsa-mir-101-1 hsa-mir-7973-2 hsa-mir-5094 hsa-mir-548ak hsa-mir-4501 hsa-mir-6842 hsa-mir-7845 hsa-mir-3085 hsa-mir-320b-1 hsa-mir-196a-1 hsa-mir-12119 hsa-mir-4783 hsa-mir-376a-1 hsa-mir-8078 hsa-mir-6765 hsa-mir-5703 hsa-mir-1289-1 hsa-mir-124-1 hsa-mir-7112 hsa-mir-1199 hsa-mir-1305 hsa-mir-6131 hsa-mir-548e
hsa-mir-1302-10 hsa-mir-8485 hsa-mir-6073 hsa-mir-3652 hsa-mir-10393 hsa-mir-508 hsa-mir-604 hsa-mir-2681 hsa-mir-548au hsa-mir-6754 hsa-mir-4674 hsa-mir-203b hsa-mir-4734 hsa-mir-12115 hsa-mir-640 hsa-mir-3613 hsa-mir-6719 hsa-mir-8077 hsa-mir-6813 hsa-mir-5707 hsa-mir-1469 hsa-mir-4515 hsa-mir-1225 hsa-let-7f-2 hsa-mir-4794
hsa-mir-3619 hsa-mir-6724-2 hsa-mir-1183 hsa-mir-6717 hsa-mir-12133 hsa-mir-1302-9 hsa-mir-6716 hsa-mir-3666 hsa-mir-383 hsa-mir-6760 hsa-mir-6744 hsa-mir-12135 hsa-mir-3908 hsa-mir-4705 hsa-mir-1843 hsa-mir-4683 hsa-mir-10396b hsa-mir-6724-3 hsa-mir-5002 hsa-mir-4785 hsa-mir-1976 hsa-mir-9983 hsa-mir-766 hsa-mir-138-1 hsa-mir-3915
hsa-mir-3125 hsa-mir-4742 hsa-mir-12128 hsa-mir-548f-5 hsa-mir-9851 hsa-mir-5009 hsa-mir-12127 hsa-mir-3648-2 hsa-mir-5580 hsa-mir-760 hsa-mir-4678 hsa-mir-6743 hsa-mir-548w hsa-mir-6089-1 hsa-mir-2355 hsa-mir-10522 hsa-mir-1207 hsa-mir-4476 hsa-mir-4514 hsa-mir-3664 hsa-mir-1-1 hsa-mir-616 hsa-mir-1206 hsa-mir-1262 hsa-mir-3665
hsa-mir-3180-4 hsa-mir-3650 hsa-mir-190a hsa-mir-4488 hsa-mir-92b hsa-mir-3185 hsa-mir-9-2 hsa-mir-378i hsa-mir-5696 hsa-mir-5680 hsa-mir-548v hsa-mir-10525 hsa-mir-4466 hsa-mir-8089 hsa-mir-4505 hsa-mir-4497 hsa-mir-654 hsa-mir-6788 hsa-mir-10398 hsa-mir-4474 hsa-mir-4477a hsa-mir-1302-2 hsa-mir-1185-1 hsa-mir-3622a hsa-mir-300
hsa-mir-4322 hsa-mir-33a hsa-mir-5189 hsa-mir-98 hsa-mir-12136 hsa-let-7b hsa-mir-5186 hsa-mir-10399 hsa-mir-4746 hsa-mir-6080 hsa-mir-6759 hsa-mir-3648-1 hsa-mir-3913-2 hsa-mir-10523 hsa-mir-548ax hsa-mir-607 hsa-mir-8065 hsa-mir-4726 hsa-mir-124-2 hsa-mir-15b hsa-mir-4440 hsa-mir-708 hsa-mir-1288 hsa-mir-3180-1 hsa-mir-3188
hsa-mir-548f-2 hsa-mir-4740 hsa-mir-4763 hsa-mir-6782 hsa-mir-10395 hsa-mir-3675 hsa-mir-8069-1 hsa-mir-5579 hsa-mir-6068 hsa-mir-12126 hsa-mir-10401 hsa-mir-1281 hsa-mir-10400 hsa-mir-938 hsa-mir-10392 hsa-mir-8083 hsa-mir-3671 hsa-mir-659 hsa-mir-6724-4 hsa-mir-12121 hsa-mir-4486 hsa-mir-6770-2 hsa-mir-663b hsa-mir-769 hsa-mir-9-1
hsa-mir-505 hsa-mir-133a-2 hsa-mir-335 hsa-mir-4311 hsa-mir-4464 hsa-mir-3919 hsa-mir-9718 hsa-mir-375 hsa-mir-4446 hsa-mir-661 hsa-mir-4442 hsa-mir-7160 hsa-mir-12125 hsa-mir-6857 hsa-mir-1205 hsa-mir-6724-1 hsa-mir-6859-2 hsa-mir-935 hsa-mir-15a hsa-mir-12122 hsa-mir-3191 hsa-mir-12116 hsa-mir-4672 hsa-mir-585 hsa-mir-4797
hsa-mir-6090 hsa-mir-218-2 hsa-mir-3714 hsa-mir-10397 hsa-mir-6505 hsa-mir-219b hsa-mir-3913-1 hsa-mir-4638 hsa-mir-4649 hsa-mir-7705 hsa-mir-6796 hsa-mir-3180-2 hsa-mir-606 hsa-mir-6763 hsa-mir-5692c-2 hsa-mir-663a hsa-mir-197 hsa-mir-3132 hsa-mir-2467 hsa-mir-3927 hsa-mir-10396a hsa-mir-6129 hsa-mir-7846 hsa-mir-16-1 hsa-mir-9899
hsa-mir-6811 hsa-mir-4692 hsa-mir-10394 hsa-mir-330 hsa-mir-8082 hsa-mir-6730 hsa-mir-582 hsa-mir-4754 hsa-mir-6529 hsa-mir-3678 hsa-mir-6805 hsa-mir-9898 hsa-mir-4444-2 hsa-mir-12129 hsa-mir-624 hsa-mir-135b hsa-mir-4473 hsa-mir-26b hsa-mir-5684 hsa-mir-4714 hsa-mir-3180-5 hsa-mir-196b hsa-mir-483 hsa-mir-1538 hsa-mir-642a
hsa-mir-6808 hsa-mir-4304 hsa-mir-3180-3 hsa-mir-3610 hsa-mir-4441 hsa-mir-8072

Level 2: binding at a promoter supported by high-throughput data (635):
hsa-let-7a-1, hsa-let-7d, hsa-let-7e, hsa-let-7f-1, hsa-let-7g, hsa-let-7i, hsa-mir-101-2, hsa-mir-103a-1, hsa-mir-103a-2, hsa-mir-106b, hsa-mir-107, hsa-mir-10a, hsa-mir-10b, hsa-mir-1179, hsa-mir-1182, hsa-mir-1200, hsa-mir-1204, hsa-mir-1224, hsa-mir-1226, hsa-mir-1228, hsa-mir-1231, hsa-mir-1233-1, hsa-mir-1233-2, hsa-mir-1238, hsa-mir-124-3,
hsa-mir-1247, hsa-mir-1250, hsa-mir-1253, hsa-mir-1255a, hsa-mir-1255b-2, hsa-mir-1256, hsa-mir-1258, hsa-mir-125a, hsa-mir-1266, hsa-mir-1267, hsa-mir-1268b, hsa-mir-1272, hsa-mir-1273a, hsa-mir-1273c, hsa-mir-1273d, hsa-mir-1273f, hsa-mir-1273g, hsa-mir-1273h, hsa-mir-1276, hsa-mir-1278, hsa-mir-128-1, hsa-mir-1284, hsa-mir-1285-1, hsa-mir-1286, hsa-mir-1289-2,
hsa-mir-129-1, hsa-mir-1290, hsa-mir-1292, hsa-mir-1294, hsa-mir-1296, hsa-mir-1301, hsa-mir-1302-11, hsa-mir-1302-4, hsa-mir-1302-5, hsa-mir-1303, hsa-mir-1306, hsa-mir-130b, hsa-mir-132, hsa-mir-1322, hsa-mir-1343, hsa-mir-137, hsa-mir-139, hsa-mir-147b, hsa-mir-149, hsa-mir-151a, hsa-mir-152, hsa-mir-153-1, hsa-mir-153-2, hsa-mir-1537, hsa-mir-17,
hsa-mir-181c, hsa-mir-181d, hsa-mir-182, hsa-mir-1825, hsa-mir-183, hsa-mir-185, hsa-mir-187, hsa-mir-18a, hsa-mir-1909, hsa-mir-1910, hsa-mir-1913, hsa-mir-1914, hsa-mir-1915, hsa-mir-193a, hsa-mir-193b, hsa-mir-198, hsa-mir-19a, hsa-mir-19b-1, hsa-mir-203a, hsa-mir-20a, hsa-mir-2116, hsa-mir-212, hsa-mir-218-1, hsa-mir-219a-2, hsa-mir-22,
hsa-mir-2276, hsa-mir-23a, hsa-mir-23b, hsa-mir-24-1, hsa-mir-24-2, hsa-mir-25, hsa-mir-2682, hsa-mir-27a, hsa-mir-27b, hsa-mir-2861, hsa-mir-2909, hsa-mir-29b-2, hsa-mir-29c, hsa-mir-301b, hsa-mir-3064, hsa-mir-30a, hsa-mir-30b, hsa-mir-30c-1, hsa-mir-30c-2, hsa-mir-30d, hsa-mir-30e, hsa-mir-31, hsa-mir-3115, hsa-mir-3120, hsa-mir-3121,
hsa-mir-3126, hsa-mir-3127, hsa-mir-3128, hsa-mir-3131, hsa-mir-3133, hsa-mir-3135a, hsa-mir-3137, hsa-mir-3138, hsa-mir-3139, hsa-mir-3140, hsa-mir-3150a, hsa-mir-3151, hsa-mir-3155a, hsa-mir-3160-1, hsa-mir-3161, hsa-mir-3162, hsa-mir-3163, hsa-mir-3164, hsa-mir-3165, hsa-mir-3167, hsa-mir-3170, hsa-mir-3173, hsa-mir-3176, hsa-mir-3177, hsa-mir-3179-1,
hsa-mir-3179-4, hsa-mir-3181, hsa-mir-3183, hsa-mir-3194, hsa-mir-3197, hsa-mir-3198-1, hsa-mir-32, hsa-mir-3200, hsa-mir-320a, hsa-mir-326, hsa-mir-338, hsa-mir-33b, hsa-mir-340, hsa-mir-345, hsa-mir-346, hsa-mir-34b, hsa-mir-34c, hsa-mir-3605, hsa-mir-3607, hsa-mir-3609, hsa-mir-361, hsa-mir-3611, hsa-mir-3614, hsa-mir-3615, hsa-mir-3616,
hsa-mir-3618, hsa-mir-3620, hsa-mir-3621, hsa-mir-3646, hsa-mir-3654, hsa-mir-3655, hsa-mir-3657, hsa-mir-3658, hsa-mir-3659, hsa-mir-365a, hsa-mir-365b, hsa-mir-3677, hsa-mir-3679, hsa-mir-3680-1, hsa-mir-3680-2, hsa-mir-3684, hsa-mir-3688-2, hsa-mir-3691, hsa-mir-3692, hsa-mir-378a, hsa-mir-378d-2, hsa-mir-378e, hsa-mir-378g, hsa-mir-3907, hsa-mir-3912,
hsa-mir-3916, hsa-mir-3917, hsa-mir-3922, hsa-mir-3926-1, hsa-mir-3929, hsa-mir-3935, hsa-mir-3936, hsa-mir-3939, hsa-mir-3940, hsa-mir-3941, hsa-mir-3942, hsa-mir-3943, hsa-mir-3960, hsa-mir-3973, hsa-mir-3975, hsa-mir-3978, hsa-mir-424, hsa-mir-4251, hsa-mir-4254, hsa-mir-4257, hsa-mir-4263, hsa-mir-4274, hsa-mir-4281, hsa-mir-4285, hsa-mir-4292,
hsa-mir-4297, hsa-mir-4301, hsa-mir-4308, hsa-mir-4315-1, hsa-mir-4315-2, hsa-mir-4317, hsa-mir-4320, hsa-mir-4323, hsa-mir-4326, hsa-mir-4421, hsa-mir-4422, hsa-mir-4424, hsa-mir-4427, hsa-mir-4428, hsa-mir-4434, hsa-mir-4436b-1, hsa-mir-4439, hsa-mir-4448, hsa-mir-4449, hsa-mir-4451, hsa-mir-4452, hsa-mir-4458, hsa-mir-4461, hsa-mir-4467, hsa-mir-4469,
hsa-mir-4470, hsa-mir-4479, hsa-mir-4480, hsa-mir-4485, hsa-mir-4498, hsa-mir-4499, hsa-mir-449a, hsa-mir-449b, hsa-mir-449c, hsa-mir-450a-1, hsa-mir-450a-2, hsa-mir-450b, hsa-mir-4511, hsa-mir-4517, hsa-mir-4520-1, hsa-mir-4523, hsa-mir-4525, hsa-mir-4526, hsa-mir-4533, hsa-mir-4632, hsa-mir-4633, hsa-mir-4634, hsa-mir-4635, hsa-mir-4637, hsa-mir-4639,
hsa-mir-4640, hsa-mir-4641, hsa-mir-4644, hsa-mir-4647, hsa-mir-4648, hsa-mir-4651, hsa-mir-4653, hsa-mir-4654, hsa-mir-4655, hsa-mir-4657, hsa-mir-4658, hsa-mir-4659a, hsa-mir-4663, hsa-mir-4664, hsa-mir-4665, hsa-mir-4666a, hsa-mir-4667, hsa-mir-4668, hsa-mir-4671, hsa-mir-4673, hsa-mir-4676, hsa-mir-4677, hsa-mir-4681, hsa-mir-4684, hsa-mir-4687,
hsa-mir-4688, hsa-mir-4695, hsa-mir-4696, hsa-mir-4698, hsa-mir-4700, hsa-mir-4701, hsa-mir-4707, hsa-mir-4709, hsa-mir-4713, hsa-mir-4715, hsa-mir-4720, hsa-mir-4721, hsa-mir-4722, hsa-mir-4723, hsa-mir-4724, hsa-mir-4725, hsa-mir-4727, hsa-mir-4728, hsa-mir-4729, hsa-mir-4730, hsa-mir-4731, hsa-mir-4738, hsa-mir-4741, hsa-mir-4743, hsa-mir-4744,
hsa-mir-4747, hsa-mir-4748, hsa-mir-4749, hsa-mir-4753, hsa-mir-4755, hsa-mir-4758, hsa-mir-4761, hsa-mir-4762, hsa-mir-4771-2, hsa-mir-4774, hsa-mir-4775, hsa-mir-4777, hsa-mir-4779, hsa-mir-4781, hsa-mir-4782, hsa-mir-4784, hsa-mir-4787, hsa-mir-4793, hsa-mir-4798, hsa-mir-4799, hsa-mir-4800, hsa-mir-4803, hsa-mir-4804, hsa-mir-484, hsa-mir-486-1,
hsa-mir-489, hsa-mir-491, hsa-mir-5000, hsa-mir-5001, hsa-mir-5003, hsa-mir-5006, hsa-mir-5008, hsa-mir-503, hsa-mir-5047, hsa-mir-5088, hsa-mir-5089, hsa-mir-5090, hsa-mir-5091, hsa-mir-5095, hsa-mir-5096, hsa-mir-5190, hsa-mir-5191, hsa-mir-5192, hsa-mir-5194, hsa-mir-542, hsa-mir-548a-3, hsa-mir-548aa-2, hsa-mir-548ac, hsa-mir-548ag-2, hsa-mir-548al,
hsa-mir-548am, hsa-mir-548ao, hsa-mir-548aq, hsa-mir-548ar, hsa-mir-548as, hsa-mir-548b, hsa-mir-548bb, hsa-mir-548c, hsa-mir-548d-1, hsa-mir-548j, hsa-mir-548k, hsa-mir-548n, hsa-mir-548o-2, hsa-mir-548p, hsa-mir-548s, hsa-mir-548t, hsa-mir-550a-1, hsa-mir-550a-2, hsa-mir-550a-3, hsa-mir-551a, hsa-mir-551b, hsa-mir-554, hsa-mir-555, hsa-mir-556, hsa-mir-5572,
hsa-mir-558, hsa-mir-5581, hsa-mir-5582, hsa-mir-5584, hsa-mir-5585, hsa-mir-5586, hsa-mir-5587, hsa-mir-5588, hsa-mir-559, hsa-mir-561, hsa-mir-562, hsa-mir-566, hsa-mir-567, hsa-mir-5682, hsa-mir-5687, hsa-mir-5688, hsa-mir-5690, hsa-mir-5691, hsa-mir-5697, hsa-mir-5706, hsa-mir-574, hsa-mir-575, hsa-mir-576, hsa-mir-578, hsa-mir-579,
hsa-mir-580, hsa-mir-583, hsa-mir-586, hsa-mir-590, hsa-mir-591, hsa-mir-592, hsa-mir-593, hsa-mir-595, hsa-mir-597, hsa-mir-600, hsa-mir-601, hsa-mir-605, hsa-mir-6070, hsa-mir-6075, hsa-mir-6079, hsa-mir-608, hsa-mir-6081, hsa-mir-6084, hsa-mir-6086, hsa-mir-609, hsa-mir-611, hsa-mir-612, hsa-mir-6124, hsa-mir-6125, hsa-mir-6132,
hsa-mir-6133, hsa-mir-614, hsa-mir-615, hsa-mir-6165, hsa-mir-619, hsa-mir-620, hsa-mir-621, hsa-mir-626, hsa-mir-628, hsa-mir-630, hsa-mir-632, hsa-mir-634, hsa-mir-635, hsa-mir-636, hsa-mir-638, hsa-mir-641, hsa-mir-644a, hsa-mir-646, hsa-mir-647, hsa-mir-648, hsa-mir-6500, hsa-mir-6501, hsa-mir-6502, hsa-mir-6504, hsa-mir-6506,
hsa-mir-6508, hsa-mir-6509, hsa-mir-6511a-1, hsa-mir-6511b-1, hsa-mir-6511b-2, hsa-mir-6512, hsa-mir-6513, hsa-mir-6514, hsa-mir-6515, hsa-mir-652, hsa-mir-653, hsa-mir-657, hsa-mir-658, hsa-mir-664a, hsa-mir-664b, hsa-mir-671, hsa-mir-6728, hsa-mir-6729, hsa-mir-6731, hsa-mir-6732, hsa-mir-6734, hsa-mir-6735, hsa-mir-6738, hsa-mir-6739, hsa-mir-6740,
hsa-mir-6741, hsa-mir-6742, hsa-mir-6745, hsa-mir-6746, hsa-mir-6748, hsa-mir-6751, hsa-mir-6755, hsa-mir-6758, hsa-mir-676, hsa-mir-6761, hsa-mir-6762, hsa-mir-6766, hsa-mir-6767, hsa-mir-6769a, hsa-mir-6770-1, hsa-mir-6770-3, hsa-mir-6772, hsa-mir-6774, hsa-mir-6775, hsa-mir-6776, hsa-mir-6777, hsa-mir-6779, hsa-mir-6780a, hsa-mir-6783, hsa-mir-6784,
hsa-mir-6786, hsa-mir-6787, hsa-mir-6791, hsa-mir-6792, hsa-mir-6793, hsa-mir-6794, hsa-mir-6797, hsa-mir-6801, hsa-mir-6802, hsa-mir-6803, hsa-mir-6804, hsa-mir-6806, hsa-mir-6807, hsa-mir-6810, hsa-mir-6814, hsa-mir-6815, hsa-mir-6816, hsa-mir-6818, hsa-mir-6819, hsa-mir-6822, hsa-mir-6824, hsa-mir-6827, hsa-mir-6829, hsa-mir-6830, hsa-mir-6831,
hsa-mir-6832, hsa-mir-6834, hsa-mir-6836, hsa-mir-6841, hsa-mir-6843, hsa-mir-6847, hsa-mir-6848, hsa-mir-6850, hsa-mir-6852, hsa-mir-6853, hsa-mir-6854, hsa-mir-6855, hsa-mir-6856, hsa-mir-6859-1, hsa-mir-6859-3, hsa-mir-6860, hsa-mir-6861, hsa-mir-6862-1, hsa-mir-6862-2, hsa-mir-6864, hsa-mir-6865, hsa-mir-6866, hsa-mir-6867, hsa-mir-6869, hsa-mir-6870,
hsa-mir-6871, hsa-mir-6873, hsa-mir-6874, hsa-mir-6876, hsa-mir-6879, hsa-mir-6881, hsa-mir-6882, hsa-mir-6884, hsa-mir-6888, hsa-mir-6889, hsa-mir-6891, hsa-mir-6892, hsa-mir-7-2, hsa-mir-7106, hsa-mir-7107, hsa-mir-7108, hsa-mir-7110, hsa-mir-7111, hsa-mir-7150, hsa-mir-7152, hsa-mir-7156, hsa-mir-7157, hsa-mir-7159, hsa-mir-7161, hsa-mir-744,
hsa-mir-761, hsa-mir-762, hsa-mir-765, hsa-mir-7704, hsa-mir-7706, hsa-mir-7843, hsa-mir-7844, hsa-mir-7854, hsa-mir-7855, hsa-mir-7974, hsa-mir-8055, hsa-mir-8057, hsa-mir-8063, hsa-mir-8064, hsa-mir-8066, hsa-mir-8075, hsa-mir-8085, hsa-mir-8086, hsa-mir-887, hsa-mir-9-3, hsa-mir-921, hsa-mir-922, hsa-mir-92a-1, hsa-mir-93, hsa-mir-937,
hsa-mir-940, hsa-mir-941-1, hsa-mir-941-2, hsa-mir-941-3, hsa-mir-941-4, hsa-mir-941-5, hsa-mir-943, hsa-mir-95, hsa-mir-96, hsa-mir-99b
